Organism: Xenopus tropicalis
Source: Alliance of Genome Resources disease annotations
Evidence codes: IEA electronic annotation

Associated genes (6):
- fgf2 (fibroblast growth factor 2): implicated via orthology, IEA based on FGF2 (Hsa)
- LOC100494743 (intercellular adhesion molecule 5): marker via orthology, IEA based on ICAM1 (Hsa)
- LOC100494903 (intercellular adhesion molecule 5): marker via orthology, IEA based on ICAM1 (Hsa)
- mmp9.2 (matrix metallopeptidase 9 gene 2): implicated via orthology, IEA based on MMP9 (Hsa)
- pdgfa (platelet derived growth factor subunit A): marker via orthology, IEA based on Pdgfa (Rno)
- pdgfra (platelet derived growth factor receptor alpha): marker via orthology, IEA based on Pdgfra (Rno)

Further genes annotated to more specific terms (9):
fgfr2 hif1a il10 kdr mmp2 pstpip1 slc11a1 vegfa vegfb

Disease: chronic ulcer of skin
An ULCER of the skin and underlying tissues.
Identifier: DOID:8549
Synonyms: callous ulcer; indolent ulcer; skin ulcer; skin ulcers
Parent terms: is a skin disease; is a Ulcer
Child terms with annotated genes: Buruli ulcer disease (1); ulcer of lower limbs (1); pyoderma gangrenosum (3); decubitus ulcer (6)
